Organism: Homo sapiens
Source: miEAA, GO Annotations indirect mature

microRNAs (432):
hsa-miR-664b-3p, hsa-miR-377-5p, hsa-let-7b-5p, hsa-miR-6883-5p, hsa-miR-4260, hsa-miR-4696, hsa-miR-4659a-3p, hsa-miR-4736, hsa-miR-4326, hsa-miR-1290, hsa-miR-382-3p, hsa-miR-27b-3p, hsa-miR-7110-3p, hsa-miR-2467-3p, hsa-miR-570-3p, hsa-miR-873-5p, hsa-miR-6799-5p, hsa-miR-3166, hsa-miR-1200, hsa-miR-2276-5p, hsa-miR-6508-3p, hsa-miR-548an, hsa-miR-548e-3p, hsa-miR-149-5p, hsa-miR-1178-3p,
hsa-miR-1193, hsa-miR-1470, hsa-miR-195-5p, hsa-miR-4777-5p, hsa-miR-520c-5p, hsa-miR-6846-3p, hsa-miR-143-5p, hsa-miR-3130-3p, hsa-miR-455-5p, hsa-miR-7-5p, hsa-miR-548ar-3p, hsa-miR-6809-3p, hsa-miR-634, hsa-miR-548g-5p, hsa-miR-155-5p, hsa-miR-4253, hsa-miR-19b-3p, hsa-miR-196a-5p, hsa-miR-19a-3p, hsa-miR-4516, hsa-miR-9500, hsa-miR-142-5p, hsa-miR-369-3p, hsa-miR-4753-3p, hsa-miR-3142,
hsa-miR-586, hsa-miR-582-5p, hsa-miR-130b-5p, hsa-miR-548aw, hsa-miR-548ba, hsa-miR-4802-3p, hsa-miR-613, hsa-miR-504-3p, hsa-miR-4514, hsa-miR-5696, hsa-miR-550a-3-5p, hsa-miR-1324, hsa-miR-1226-3p, hsa-miR-340-3p, hsa-miR-4530, hsa-miR-3689b-3p, hsa-miR-6722-3p, hsa-miR-7106-5p, hsa-miR-4434, hsa-miR-6829-3p, hsa-miR-595, hsa-miR-3612, hsa-miR-4270, hsa-miR-544a, hsa-miR-4649-5p,
hsa-miR-1909-3p, hsa-miR-526a-5p, hsa-miR-4785, hsa-miR-3910, hsa-miR-548c-3p, hsa-miR-4773, hsa-miR-3167, hsa-miR-4783-5p, hsa-miR-5590-3p, hsa-miR-664a-3p, hsa-miR-29c-3p, hsa-miR-5700, hsa-miR-1273h-5p, hsa-miR-619-3p, hsa-miR-5192, hsa-miR-15b-5p, hsa-miR-520g-5p, hsa-miR-519b-5p, hsa-miR-6736-3p, hsa-miR-4729, hsa-miR-585-5p, hsa-miR-4518, hsa-miR-3613-3p, hsa-miR-1276, hsa-miR-655-3p,
hsa-miR-539-5p, hsa-miR-423-5p, hsa-miR-1279, hsa-miR-320a-3p, hsa-miR-497-5p, hsa-miR-552-3p, hsa-miR-4295, hsa-miR-548f-5p, hsa-miR-4311, hsa-miR-6785-5p, hsa-miR-6845-5p, hsa-miR-5006-3p, hsa-miR-6893-5p, hsa-miR-107, hsa-miR-29a-3p, hsa-miR-6754-5p, hsa-miR-1266-5p, hsa-miR-378a-3p, hsa-miR-4722-3p, hsa-miR-3616-3p, hsa-miR-6779-5p, hsa-miR-7152-5p, hsa-miR-6830-3p, hsa-miR-4699-3p, hsa-miR-3192-5p,
hsa-miR-1245b-5p, hsa-miR-4639-5p, hsa-miR-5682, hsa-miR-106b-5p, hsa-miR-3689c, hsa-miR-4528, hsa-miR-3183, hsa-miR-6729-3p, hsa-miR-6762-5p, hsa-miR-557, hsa-miR-3123, hsa-miR-4650-5p, hsa-miR-5582-3p, hsa-miR-4324, hsa-miR-876-5p, hsa-miR-3184-5p, hsa-miR-8080, hsa-miR-4711-5p, hsa-miR-30b-3p, hsa-miR-4531, hsa-miR-6124, hsa-miR-612, hsa-miR-641, hsa-miR-3185, hsa-miR-7112-3p,
hsa-miR-654-5p, hsa-miR-122-5p, hsa-miR-6721-5p, hsa-miR-138-5p, hsa-miR-3689a-3p, hsa-miR-6760-3p, hsa-miR-6516-5p, hsa-miR-6077, hsa-miR-648, hsa-miR-6769b-3p, hsa-miR-654-3p, hsa-miR-4538, hsa-miR-6727-3p, hsa-miR-6728-5p, hsa-miR-6765-5p, hsa-miR-211-3p, hsa-miR-1250-3p, hsa-miR-510-5p, hsa-miR-4763-3p, hsa-miR-5590-5p, hsa-miR-6873-3p, hsa-miR-92b-3p, hsa-miR-130b-3p, hsa-miR-3680-3p, hsa-miR-4441,
hsa-miR-423-3p, hsa-miR-6792-5p, hsa-miR-17-5p, hsa-miR-513a-5p, hsa-miR-106a-3p, hsa-miR-522-5p, hsa-miR-450b-5p, hsa-let-7f-5p, hsa-miR-4280, hsa-miR-193b-3p, hsa-miR-301a-3p, hsa-miR-940, hsa-miR-4446-5p, hsa-miR-1271-3p, hsa-miR-382-5p, hsa-miR-6887-5p, hsa-miR-4671-3p, hsa-miR-146b-5p, hsa-miR-541-3p, hsa-miR-3165, hsa-miR-206, hsa-miR-5580-3p, hsa-miR-331-3p, hsa-miR-4723-3p, hsa-miR-4697-5p,
hsa-miR-3665, hsa-miR-891a-3p, hsa-miR-3945, hsa-miR-6838-5p, hsa-miR-7851-3p, hsa-miR-19b-1-5p, hsa-miR-579-3p, hsa-miR-1208, hsa-miR-374c-5p, hsa-miR-6871-3p, hsa-miR-1197, hsa-let-7c-3p, hsa-miR-493-3p, hsa-miR-2116-3p, hsa-miR-6738-5p, hsa-miR-16-5p, hsa-miR-1237-5p, hsa-miR-548f-3p, hsa-miR-200c-3p, hsa-miR-1207-5p, hsa-miR-891b, hsa-miR-148b-3p, hsa-miR-598-3p, hsa-miR-6892-3p, hsa-miR-6859-3p,
hsa-miR-1827, hsa-miR-328-5p, hsa-miR-6743-5p, hsa-miR-21-3p, hsa-miR-194-5p, hsa-miR-5698, hsa-miR-4662a-3p, hsa-miR-185-5p, hsa-miR-4439, hsa-miR-340-5p, hsa-miR-6836-3p, hsa-miR-122b-3p, hsa-miR-130a-3p, hsa-miR-519a-5p, hsa-miR-486-3p, hsa-miR-369-5p, hsa-miR-142-3p, hsa-miR-4768-5p, hsa-miR-26b-5p, hsa-miR-548x-5p, hsa-miR-5582-5p, hsa-miR-3617-5p, hsa-miR-5189-5p, hsa-miR-3978, hsa-miR-490-3p,
hsa-miR-568, hsa-miR-6860, hsa-miR-20a-5p, hsa-miR-6734-5p, hsa-miR-518e-5p, hsa-miR-1257, hsa-miR-1972, hsa-miR-301b-3p, hsa-miR-6827-3p, hsa-miR-196b-5p, hsa-miR-1911-5p, hsa-miR-1976, hsa-miR-506-3p, hsa-miR-335-5p, hsa-miR-6833-3p, hsa-miR-432-3p, hsa-miR-511-3p, hsa-miR-148a-3p, hsa-miR-101-3p, hsa-miR-507, hsa-miR-519d-3p, hsa-miR-4755-5p, hsa-miR-1285-3p, hsa-miR-6738-3p, hsa-miR-7856-5p,
hsa-miR-3136-5p, hsa-miR-4760-3p, hsa-miR-103a-3p, hsa-miR-6880-5p, hsa-miR-15b-3p, hsa-miR-5194, hsa-miR-642a-5p, hsa-miR-149-3p, hsa-miR-6841-3p, hsa-miR-6817-3p, hsa-miR-375-3p, hsa-miR-4728-5p, hsa-miR-4684-5p, hsa-miR-890, hsa-miR-498-5p, hsa-miR-518f-5p, hsa-miR-646, hsa-miR-570-5p, hsa-miR-8071, hsa-miR-129-5p, hsa-miR-518d-5p, hsa-miR-4257, hsa-miR-548ag, hsa-miR-519c-5p, hsa-miR-500b-3p,
hsa-miR-583, hsa-miR-4430, hsa-miR-6867-5p, hsa-miR-3174, hsa-miR-4469, hsa-miR-3714, hsa-miR-29c-5p, hsa-miR-6747-3p, hsa-miR-1304-5p, hsa-miR-143-3p, hsa-miR-4693-3p, hsa-miR-219b-3p, hsa-miR-29b-3p, hsa-miR-4709-3p, hsa-miR-1180-3p, hsa-miR-4793-3p, hsa-miR-4742-3p, hsa-miR-1227-3p, hsa-miR-3163, hsa-miR-4644, hsa-miR-302f, hsa-miR-3622b-5p, hsa-miR-6505-5p, hsa-miR-493-5p, hsa-miR-374b-3p,
hsa-miR-15a-5p, hsa-miR-4678, hsa-miR-1914-3p, hsa-miR-4279, hsa-miR-4428, hsa-miR-548az-3p, hsa-miR-767-5p, hsa-miR-4708-3p, hsa-miR-625-5p, hsa-miR-6862-5p, hsa-miR-4770, hsa-miR-615-3p, hsa-miR-146a-5p, hsa-miR-4524a-5p, hsa-miR-3689d, hsa-miR-4733-3p, hsa-miR-4659b-3p, hsa-miR-6729-5p, hsa-miR-5693, hsa-miR-6848-5p, hsa-miR-19b-2-5p, hsa-miR-4488, hsa-miR-550a-5p, hsa-miR-424-5p, hsa-miR-6808-5p,
hsa-miR-523-5p, hsa-miR-660-3p, hsa-miR-302c-5p, hsa-miR-454-3p, hsa-miR-4764-5p, hsa-miR-564, hsa-miR-7161-3p, hsa-miR-8055, hsa-miR-124-3p, hsa-miR-3187-5p, hsa-miR-3652, hsa-miR-6846-5p, hsa-miR-1261, hsa-miR-502-5p, hsa-miR-7153-5p, hsa-miR-20b-5p, hsa-miR-93-5p, hsa-miR-650, hsa-miR-550b-2-5p, hsa-miR-4453, hsa-miR-4304, hsa-miR-1468-3p, hsa-miR-6086, hsa-miR-6079, hsa-miR-1305,
hsa-miR-6851-5p, hsa-miR-6088, hsa-miR-6869-5p, hsa-miR-589-5p, hsa-miR-943, hsa-miR-593-5p, hsa-miR-3148, hsa-miR-3666, hsa-miR-4790-3p, hsa-miR-1246, hsa-miR-3925-5p, hsa-miR-4668-5p, hsa-miR-1910-3p, hsa-miR-495-5p, hsa-miR-6887-3p, hsa-miR-3659, hsa-miR-26a-5p, hsa-miR-6791-3p, hsa-miR-544b, hsa-miR-1-3p, hsa-miR-5589-3p, hsa-miR-5186, hsa-let-7g-3p, hsa-miR-3135b, hsa-miR-6885-5p,
hsa-miR-19a-5p, hsa-miR-2276-3p, hsa-miR-6499-3p, hsa-miR-548aj-5p, hsa-miR-144-3p, hsa-miR-653-5p, hsa-miR-4306, hsa-miR-486-5p, hsa-miR-548a-3p, hsa-miR-5703, hsa-miR-6511a-5p, hsa-miR-490-5p, hsa-miR-6882-5p, hsa-miR-4688, hsa-miR-1253, hsa-miR-4524b-5p, hsa-miR-4667-3p, hsa-miR-6780a-5p, hsa-miR-5197-3p, hsa-miR-503-5p, hsa-miR-548ai, hsa-miR-200b-3p, hsa-miR-6873-5p, hsa-miR-18a-3p, hsa-miR-4692,
hsa-miR-511-5p, hsa-miR-455-3p, hsa-let-7a-2-3p, hsa-miR-6795-5p, hsa-miR-589-3p, hsa-miR-1915-5p, hsa-miR-5187-5p

microRNA set: catalytic complex (GO:1902494)
